E-cadherin signaling in keratinocytes
Rattus norvegicus, NCI-Nature Pathway Interaction Database, Enrichment Map gene sets

Note: members projected from human orthologs

Genes (19):
- Casr (calcium-sensing receptor)
- Ajuba (ajuba LIM protein)
- Plcg1 (phospholipase C, gamma 1)
- Rac1 (Rac family small GTPase 1)
- Pik3r1 (phosphoinositide-3-kinase regulatory subunit 1)
- Ctnnd1 (catenin delta 1)
- Akt1 (AKT serine/threonine kinase 1)
- Src (SRC proto-oncogene, non-receptor tyrosine kinase)
- Cdh1 (cadherin 1)
- Akt2 (AKT serine/threonine kinase 2)
- Fmn1 (formin 1)
- Ctnna1 (catenin alpha 1)
- Jup (junction plakoglobin)
- Rhoa (ras homolog family member A)
- Ctnnb1 (catenin beta 1)
- Fyn (FYN proto-oncogene, Src family tyrosine kinase)
- Egfr (epidermal growth factor receptor)
- Zyx (zyxin)
- Vasp (vasodilator-stimulated phosphoprotein)
